Organism: Homo sapiens
Source: CellMarker 2.0
Tissue: Lung
Condition: Lung Squamous Cell Carcinoma

Marker genes (6):
- Podoplanin: experiment (PMID 19681903, 24814677, 28011493)
- GLI1 (GLI family zinc finger 1): experiment (PMID 28286162)
- CD44 variant6: experiment (PMID 24814677)
- CD44 (CD44 molecule (IN blood group)): experiment (PMID 19681903)
- CKAP4 (cytoskeleton associated protein 4): experiment (PMID 19681903)
- ALDH-1: experiment (PMID 24814677)

Cell type: Cancer stem cell, Lung, Lung Squamous Cell Carcinoma
Papers: Expression of podoplanin, CD44, and p63 in squamous cell carcinoma of the lung. Cancer science 2009 (PMID 19681903) | Immunophenotypic features of metastatic lymph node tumors to predict recurrence in N2 lung squamous cell carcinoma. Cancer science 2014 (PMID 24814677) | Podoplanin Expression in Cancer-associated Fibroblasts Predicts Poor Prognosis in Patients with Squamous Cell Carcinoma of the Lung. Anticancer research 2016 (PMID 28011493) | Gli1 expression in cancer stem-like cells predicts poor prognosis in patients with lung squamous cell carcinoma. Experimental and molecular pathology 2017 (PMID 28286162)
